Organism: Homo sapiens
Source: Probes & Drugs

Targets (6):
- ERBB2 (erb-b2 receptor tyrosine kinase 2): biochemical pActivity 4.04
- FGFR1 (fibroblast growth factor receptor 1): biochemical pActivity 5.0; cellular pActivity 4.7
- FLT1 (fms related receptor tyrosine kinase 1): biochemical pActivity 5.8
- KDR (kinase insert domain receptor): biochemical pActivity 5.29
- PDGFRB (platelet derived growth factor receptor beta): biochemical pActivity 5.29
- RET (ret proto-oncogene): cellular pActivity 5.96

Compound: SU4984
